Organism: Homo sapiens
Source: DisGeNET, all sources
Class: Disease or Syndrome

Score 0.3 or more (1):
- COL2A1 (collagen type II alpha 1 chain)

Score 0.1 to 0.3 (20):
CREBBP, ATP7A, COL1A1, COL1A2, COMP, DVL1, DVL3, EP300, EXT1, FZD2, NAGLU, TRPS1, WNT5A, ADAMTS2, INPP5K, UFSP2, TRPV4, SIL1, GNPTAB, SLC2A10

Score below 0.1, mostly text-mined (15):
F5 MIR214 SERPINC1 BAX BGLAP COX8A FGB IL6 LPA MTHFR SOX9 TNF NR4A3 SRCAP MIR206

Disease: Legg-Calve-Perthes Disease
UMLS: C0023234
